microRNA set: pigment granule maturation (GO:0048757)
Species: Mus musculus
Database: miEAA, GO Annotations indirect mature

microRNAs (4):
- mmu-miR-490-3p
- mmu-miR-5114
- mmu-miR-694
- mmu-miR-875-3p
